# CX3C chemokine receptor binding

Organism: Macaca mulatta
Source: Gene Ontology annotations
Aspect: molecular function
Evidence codes: IEA electronic annotation

Binding to a CX3C chemokine receptor.

Genes annotated directly (3):
- CCL26 (C-C motif chemokine ligand 26): enables, IEA
- CX3CL1 (C-X3-C motif chemokine ligand 1): enables, IEA
- CX3CR1 (C-X3-C motif chemokine receptor 1): enables, IEA

Identifier: GO:0031737
Synonyms: fractalkine receptor binding
Parent terms: is a chemokine receptor binding
